cellobiose glucosidase activity
Mus musculus, Gene Ontology annotations

Catalysis of the reaction: D-cellobiose + H2O = 2 D-glucose.

Identifier: GO:0080079
Synonyms: cellobiose glucohydrolase activity; D-cellobiose glucosidase activity
Parent terms: is a beta-glucosidase activity
Aspect: molecular function
Evidence codes: ISO sequence orthology

Genes annotated directly (1):
- Lct (lactase): enables, ISO
